Organism: Rattus norvegicus
Source: miEAA, GO Annotations indirect mature

microRNAs (9):
rno-miR-132-3p, rno-miR-144-3p, rno-miR-21-3p, rno-miR-21-5p, rno-miR-212-3p, rno-miR-216a-5p, rno-miR-26a-5p, rno-miR-26b-5p, rno-miR-351-5p

microRNA set: negative regulation of dendritic spine morphogenesis (GO:0061002)
